Organism: Schizosaccharomyces pombe
Source: PomBase single-locus phenotype annotations

Genes whose perturbation gives this phenotype (1):
- atg5 (autophagy-associated protein Atg5): atg5delta (deletion, microscopy) PMID:26624998

Phenotype: abolished protein localization to pre-autophagosomal structure
A cell phenotype observed in the vegetative growth phase of the life cycle in which the localization of a protein to the pre-autophagosomal structure is abolished.
Identifier: FYPO:0002759
Synonyms: abolished protein localisation to pre-autophagosomal structure; abolished protein localization to PAS; abolished protein localization to pre-autophagosomal structure during vegetative growth; protein localization to pre-autophagosomal structure abolished
Parent terms: is a abnormal protein localization to pre-autophagosomal structure
